Purb (purine rich element binding protein B) (part 3 of 3)
Mus musculus, TFLink, small- and large-scale evidence

Targets, continued:
Fabp5, Vti1a, Camk1, Nudt9, Usp20, Sat1, Osgepl1, Tmtc3, Fam107b, Zfp799, Mlycd, Ier3ip1, Abhd17a, Tardbp, Cask, Cep164, Alg12, Kcnq5, Cox5b-ps, Pus1, Eif4a2, Lias, Tmigd3, Mettl13, Psmd7,
Cc2d1b, Erc1, Tns4, Zer1, Mob3c, Zfp160, Lyar, Serpinb9g, Zzz3, Dele1, Fbxw7, Elp1, Alg13, Dnmbp, Cdc20, Erln, Fut7, Hal, Ldhb, Axdnd1, Prox1, Cpsf6, Ttc39c, Pank2, Zcchc9,
Chrm2, Ifrd2, Mplkip, Arsa, Eng, Nop14, Tmem62, Fbxl6, Thsd7a, Ifi204, Nfe2l2, Sec23b, Cpeb2, Atxn2l, Coq9, Itsn2, Dnajc17, Nipbl, Slc35b3, Adam8, Relch, Bhlha15, Lin54, Ccdc74a, Ccl4,
Stk3, Nrros, Tsnax, Cnep1r1, Esyt2, Chd8, Mgat4e, Cant1, Cep170, Ccl1, Gnl1, Ttpa, Hsd17b11, Nelfe, Gsto1, Zscan29, Skp2, Gypc, Zfp518a, Acvr2a, Nop16, Bcl2, Emid1, Pakap, Ska1,
Creb3, Rps5, Dgkz, Ramac, Rnf213, Idh1, H1f10, Cdt1, Spidr, Cfap45, Gramd2b, Mpz, Ppcdc, Mterf3, Pbx2, Zbtb7a, Spata2l, Scin, Tatdn1, Slc10a4-ps, Gpr84, Parl, Gm10384, Brf1, Fam187a,
Alg5, Cfap97, Cand2, Tnnt1, Mkrn1, Lrpap1, Shoc2, Cnbp, Pcdh12, Fam120c, Ahcyl2, Elovl1, Trim36, Fbxo33, Golph3, Glt6d2, Pepd, Atp9b, Dctn1, Reep6, Eif2ak3, Tm2d1, Cd3d, Sec22b, Ifna1,
Stk40, Syne2, Rfx7, Ddx39b, Dnai7, Ero1b, Slc34a1, Lilrb4a, Gm10392, Sgsm3, Kazn, Vps29, Il1rap, Irs3, Ms4a15, Nucb1, Ppp1ca, Plek2, Chkb, Dnai3, Cfap61, Plin2, Polb, Bud13, Gcnt4,
Ccl2, Fis1, Evpl, Ttll11, Ppp2r1b, Terf2, Inpp5k, Ttc1, Zbtb12, Hspa4, Vps33b, Mief1, Kbtbd11, Cpne2, Pdgfra, Lrrc28, Nup88, Krr1, Zscan12, Cyb5b, Cyb561d2, Timp3, Phf11, Oosp1, Wbp4,
Isl2, Zdhhc13, Ticrr, Calml4, Ctxn1, Tm4sf19, Slc66a2, Nckap5l, Anapc1, Spta1, Cmtm7, Fbxo6, Cox14, Cul7, Casp8, Spcs2, Tnfrsf11a, Rprd1b, Eif3d, Gm20390, Chst11, Mdh2, Gnai3, Procr, Trbv31,
Atp6v0c, Auts2, Fxyd4, Hltf, Cad, Celf5, Sptlc2, Ahi1, Runx3, Casp2, Ythdf3, Plekha2, Nt5c3, Srsf6, Lax1, Prrc2b, Sugct, Pla1a, Celf6, Sod1, Mettl23, 4930522L14Rik, Gbp8, Aunip, Mnt,
Mapt, Zfp61, Emilin2, Lta4h, Tmem14a, Pla2g1b, Zfp189, Ctsz, Phf11a, Chpt1, Gnb1, Tmem74, Cd33, Wdr45b, Nanos3, 1700064H15Rik, Ciao3, H4c1, Sdhc, Ttc16, Tmco4, Fmn1, Skil, Sec63, Gm10644,
Kdsr, Sirt7, Spdl1, Kif21b, Mrpl52, Lcor, Arl15, Mms22l, Wdr89, Nox1, Phf21b, Slamf8, Pigk, Resf1, 9030624G23Rik, Pacsin2, Aif1l, Ppp1r12a, Zfp709, Arhgap31, Hspa13, Ocm, Rbis, Pcdh15, Prss29,
Arap1, Blnk, Frs3, Dock2, Adamts3, Phactr1, Egfr, Rabif, Ubr4, Mroh8, Vps4b, Socs5, Nacc2, 1700010I14Rik, Cct7, Aatk, Phldb2, Defb34, Fbf1, Bsx, Rac2, Mospd3, Grap, Dmrt3, Itpa,
Aoc1, Arhgef10l, Gdpgp1, Vps50, Ddx24, Elmod3, Rpl3, Cdc14a, Nrtn, Pigt, Eif3j1, Rpgrip1, Dynlt4, Nktr, Ciao2a, Lrrc24, Usp19, Xirp1, Mlec, Sec61a2, A630095N17Rik, Slc7a11, Gm16253, Zbtb14, Kat7,
Mphosph10, Hgf, Ferry3, Serhl, Pilrb2, Ppm1f, Hnrnpa3, Pomp, Ccdc157, Lrwd1, Klra5, Phkb, Zbtb3, Srd5a3, Ush1g, Isg20l2, Cdkl2, Tnfrsf23, Adgrl3, Marchf5, Tspoap1, Id1, Spty2d1, Gmppb, Jtb,
Acvrl1, Lin52, Rab7b, Lrguk, Slc9a9, Arf4, Tbc1d7, Dmxl2, Snrpg, Cnot8, Mnd1, Chd4, Gm10428, H2-M10.2, Slc9a6, Psmd5, Ttc5, Magoh, Gapt, Thbs4, Zfp235, Anapc10, Orc2, Ppm1k, Arih1,
Vps52, Sbf1, Acvr1c, Fgd1, Urm1, Rhobtb3, Wdr75, Alad, Dut, Pgk1, Serinc4, Rbak, Lrrc40, Matcap1, Ptpn2, Pemt, Naa40, Wac, Slc25a17, Zbtb18, Smu1, Mgst2, Cdk19, Icam1, Ptprcap,
Fbxo25, Ube2d3, Bglap2, Klc2, Ecd, Ubl5, Nf2, Cdh6, Cenpw, Dxo, Kif7, Tnfsfm13, Dnajb1, Fnbp4, Cass4, Mib2, Slc10a7, Rasl11a, Adam10, Slc4a10, Nudt4, Rapgef6, Rpl9, Olfml3, Fubp1,
Naa16, Pigc, Senp8, Mtf1, Erbin, G2e3, Bub1, Tent5a, Endod1, Cfap52, Riok1, Fzd7, Arhgef17, Prdx2, Galk2, Pdcd6, Anpep, Cfb, Nmnat1, Gm49486, Unc93b1, Igsf9, Pars2, Stx2, Ntmt1,
Sh3glb1, Atp8a2, Tsc22d2, Rpl27, Hmgcs1, P2ry6, Cep350, Bltp3a, Tbl1x, Vrk1, Pgm1, Pet100, Tmem128, Cgrrf1, Gipc2, Plekhm2, Dcbld2, Dera, Kalrn, Tfeb, Ifi211, Arid5a, Clec4a1, Mrto4, Vim,
Ska3, Slc25a38, Gipc1, Gm28043, Bad, Slc72a1, Dynlt5, Slit2, Nin, Scn2b, Gstcd, Asb2, Lamtor4, Fam174a, Nme7, Lrba, Abcb6, Ddx59, Ptprg, Eya2, Nelfa, Prdx6, Gm28047, Zmiz1, Flacc1,
Snx13, Ppm1m, Ptma, Ndrg1, Tbc1d10c, Snx32, Nap1l2, Clasrp, Ankhd1, Sinhcaf, Intu, Slc19a2, Dnaaf4, Naf1, Cd300lg, Cct3, Ift81, Psmb7, Sgsm1, Lima1, Rbm5, Sema7a, Vps39, Cdc7, Lrch4,
Abo, Mad2l1bp, Nhej1, Mgat5, Plk2, Bin3, Ly86, Slc39a6, Htra3, Tbc1d20, Prickle4, Samd4, Slc17a6, Arl4c, Prnd, Prkrip1, Txnl4b, Cep70, Itgb8, Myo10, Nsun3, Map3k2, Pik3r4, Trpc4ap, Suclg1,
Rpl8, Rxrb, Polr3a, Efcab5, Srl, Prickle3, Xaf1, Polr3k, Dhx37, Mfap1b, Stk24, Med13l, Ddx46, Garre1, Mylpf, Kmt2b, Met, BC035044, Dusp6, Ap2s1, Cct4, Zcrb1, Rest, Tmem87a, Rmnd5a,
Raet1e, Pknox2, Prr13, Atxn2, Tm4sf5, Sowaha, Med29, Tec, Spred2, Ccdc51, Pdcl, Noxo1, Cyp2a12, Rheb, Sugp2, Gps1, Map3k5, Nbeal1, Wdr83os, Emd, Chil5, St8sia2, Tnpo3, Fancl, Nmt2,
Ppp1r37, Tigd3, Glipr2, Helb, Edrf1, Cbfa2t3, Dlg3, Nop9, Tmsb15b1, Pak2, Tapbpl, Extl2, Sri, Cry1, Tbx1, Smpd2, Slc23a2, Psmc1, Dcaf12, Nol10, Nlrc3, Serf2, Tirap, Zfp113, Tgfbr2,
Pdrg1, Fbxo22, Sbf2, Dlec1, Cd209d, Ighm, Sf3b1, Mxd4, Pou2f1, Usp9x, Macir, Brd8, Relb, Socs7, Olfm1, Tapbp, Sash3, Ggct, Inpp5a, Zfp345, Taf9, Tex22, Nras, Pvr, Mbtd1,
Snx20, Commd8, Myd88, Fut8, Hsf3, Pole, Lpin3, Nsmce4a, Vcf2, Dusp11, Trpm7, Acad10, Rpusd1, Plekhg5, Fbxw10, Grsf1, Tmem247, Lpar1, Eefsec, Sp1, Art5, Slc31a2, Mfap1a, Pgap3, Aspm,
Swi5, Ubtd2, Mecr, Tcp1, Slc12a4, Esr1, Rad17, Or5ak4, Sgk2, Rnf43, Lamb3, Atp5pf, Ubxn8, Map2k5, Decr2, Trav14-1, Nphp4, Bltp3b, Nup205, Alyref2, Arhgef19, Tmc8, Tmem106b, Tmem167b, Fcrl2,
Kntc1, Usp25, Agpat2, Gsto2, Ostf1, Lman2l, Isoc1, Pgrmc2, Tmem129, Itga2b, Cul3, Scyl2, Ipo7, Psd4, Jph4, Sirpb1c, Zfp1006, Hsd17b12, Wdr73, Hnrnpul2, Arsg, Kcne3, Rasa1, Commd1, Mtmr11,
Nsmce1, Eps15l1, Klhl6, Mpst, Col13a1, Nlrx1, Rad54l, Yars1, Dnajb9, Stx6, Phlpp1, Rhoh, Bcl6b, Fam43a, Tlnrd1, Smox, Niban1, Zfp871, Insyn1, B4galnt2, Noa1, Zfp36, Stx5a, Crtc2, Inafm2,
Rap1gds1, Hpdl, Prrg2, Washc2, Ost4, Gcnt1, Ino80d, Adora3, Csf2rb2, Eif2a, Atf5, Catsperg1, Brix1, Arl16, Clec10a, Rpl38, Trappc13, P2ry14, Zfp207, Cdc123, Tlr4, Kif15, Cdyl, Pold4, Plekhg1,
Ttf2, Ghdc, Col4a1, Bnc2, Snapc1, Ubr1, Unk, Zeb2, Ccny, Slc13a2, Hdac8, Pus3, Foxred2, Cfap36, Taf5, Racgap1, Tvp23a, Tpmt, Elmo1, Myh10, Naa35, Ube2m, Ptpn18, Cebpe, Map3k8,
Atxn3, Prok2, Timd2, Tprg1l, Naif1, Mea1, Hes2, Tagap1, Ly6c2, Igkv10-96, Cep104, Msr1, Atp2c1, Rps6ka6, Lilrb4b, Neurog3, Gpr34, Tnks, Stk26, Ccnd3, Niban2, Fam193a, Padi3, Kctd6, Tmem177,
Rps7, Zfp110, Actg1, Pcyt2, Gpsm2, Sync, Vps9d1, B4gat1, Pus7, C2cd2l, Rabgef1, Espn, Cdc37l1, Mt1, Irak2, Adar, Rrbp1, Sertad3, Rmc1, Rad9a, Nt5c2, Hspa8, Iho1, Fbll1, Ppfibp1,
Aak1, Aurkaip1, Kctd12, Papola, Cd5, Tgtp2, Dctd, Rangap1, Ddhd1, Fahd2a, Ubiad1, Zfp746, Ndufa9, Nt5dc3, Ctsh, Tmem18, Cd69, Nub1, Semg1, Phlpp2, Ovca2, Slc11a2, Crct1, Pnrc1, Lect2,
Parp10, Nif3l1, Mto1, Coq7, Rsph3a, Nadk2, Usp34, Pex11g, Cd93, Ndufs3, Hells, Mlf2, Txn2, Polr3d, Dhcr7, Ppp1r15a, R3hdm4, Fam222b, Sf3b3, Tnfrsf19, Nebl, Srsf5, Cdca5, Clec2m, Lipa,
Tceanc, Nop56, Serpina3f, Samhd1, Fzd6, Alg2, Ifrd1, Zfp263, Siglece, Tlk1, Slc22a5, Amer1, Vps13d, Lpcat4, Cep290, Ppp1r35, Appl2, Gins2, Prr14l, Mfap3l, Nr4a2, Fbxl17, Klf3, Alox5ap, Papln,
Med17, Asxl2, Dph7, Fgr, Tha1, Slc25a20, Gabpb1, Aox1, Tmem203, Elapor2, Tbccd1, Rsbn1l, Zfp84, Gramd4, Asphd2, Reps1, Pogz, Ltn1, Ywhae, Lsm6, Zfp511, Smdt1, Agpat4, Gabarap, Got1l1,
Lyz2, Crem, Klhl36, Asl, Wfdc21, Smurf1, Mfsd1, Kyat1, Pros1, Fam110a, Id3, Senp3, Fxn, Cenpu, Tbc1d2, Socs2, Ubap2l, Flii, Tle4, Serpine2, Wdr74, Rapgef4, Pold3, Ddrgk1, Ckap4,
Bcl2l15, Sidt2, Ceacam2, Wars2, Zfp945, Ifi27l2a, Nfia, Smg8, Scimp, Pygo2, Mrps18a, Wdfy3, Slc29a1, Szrd1, Luc7l3, Mapk8ip2, Lyrm7, Ext1, Tle1, Ncoa2, Cyb561d1, Ranbp1, Slc6a4, Ficd, Trim7,
Polr2h, Gm10959, Pex6, Mark3, Kctd13, Atxn7l1, A530064D06Rik, Dock11, Nme2, Nos1ap, Emsy, Hcst, Ywhab, Tssk6, Cited2, Exosc4, Sumf1, Slc25a5, Paqr5, Wdr90, Polr2a, Otx1, Kat14, Arf6, Zfp36l1,
Chic2, Apc, Mettl9, Mis18bp1, B3gat3, Adamts10, Slc35e3, Shmt2, Rhpn2, Rcsd1, Fig4, Zbtb17, Csf2rb, Strn3, Adam9, Twnk, Ssbp1, Nbr1, Nbdy, Tpst2, Adamtsl4, Zfp383, Wdr26, Leng1, Tsg101,
Cd226, Rnase10, Cd36, Fcrl5, Idh3g, Kynu, Il21r, Aldh5a1, Stard9, Eif3k, Kat6b, Chrng, Ltc4s, Fam120b, Ncbp1, Kif18a, Fam124b, Gm9903, Ccdc61, Tzmp1, Usb1, Hs3st3a1, Epha2, Rock1, Ndufs7,
Padi1, Pcmt1, Casp4, Nek11, Tchp, Tpm1, Junb, Frmd5, Abhd11, Spsb4, Lrig2, Zc3h7b, Bcs1l, Septin7, Polr1d, Rmdn1, Nkx2-1, Kyat3, Slc9a1, Etv4, Pgpep1, Coasy, Fate1, Mettl6, Gatm,
Iqgap2, Slc17a5, Iqcg, Diablo, Krcc1, Nrp1, Ocstamp, Mettl15, Gmfb, Ndufs4, Capza2, Rai1, Stard4, Pafah2, Dock3, Rhot2, Rbm19, Elovl6, Lztfl1, Otud6b, Nek4, Rwdd3, Tsen54, Bach1, Fam171a2,
Abca3, Camp, Igkv10-95, Wif1, Smarcd2, Gpr157, Zfp560, Capn11, Csk, Plcl2, Cib1, Fan1, Pabpc1, Tnip3, Dazap1, Inhca, Utp6, Prkd2, Siae, Zcwpw1, Actr1a, Spns2, Timm21, Rnf41, Snx30,
Gla, C5ar2, Zfp58, Tomm5, Ccdc9b, Klhl42, Mettl2, Mettl17, Mrs2, Psmd2, Zbtb5, Vcam1, Zfp764, Lhfpl7, Cox7a2, Acat1, Emp3, Ccdc80, Cd99l2, Igsf8, Inpp1, Map7d1, Atp1a1, Klrk1, Trim68,
Mast2, Gmcl1, Cmtm2b, Mcph1, Ints14, Lgals9, Ccnt2, N4bp1, Abl1, Rnf185, Camk2d, Rps11, Carnmt1, Hnrnpf, Tcirg1, Faap24, Tmem245, Ica1, Ccz1, Wipf1, Mark4, Gmpr2, Pals2, Cab39, Pop5,
Ascc2, Nudt8, Prg3, Oscar, Ltbp2, Gm8797, Pi4kb, Slc26a5, Exoc1, Plxnd1, 4933406P04Rik, Mcoln2, Aqp5, Stx12, Il36a, Cenpv, Snx7, Acot2, Arsk, Dennd4c, Dennd1a, Ubr3, Dlx1, Slain2, Dync1h1,
Becn1, Sp3, Ubc, Anapc16, Dnmt3a, Prcc, Dennd1c, Zfp148, Ptrh2, Ssr4, Mkx, Sgsh, Ldha, Morn1, Lin7c, Cntnap1, Serpinb10, Coa8, Cox6b1, Pla2g15, Myl4, Rpe, Snx3, Crygn, Tph2,
Ppig, Phf10, Nfkbib, Dusp14, Foxp1, Zup1, Lsm12, Sec14l1, Arl6ip4, Phax, Ccdc146, Alg11, Csrp1, Dennd2d, Pla2g4b, Hey2, Jph3, Ube2e2, Galnt1, Sec23a, Ublcp1, Sec13, Akirin2, Inip, Gstm1,
Slc29a3, Homer1, Rab8a, Clcn3, Coq10a, H2-T5, Psmc3ip, Esyt1, Tfrc, Snrpd3, Pcsk4, Tbc1d10b, Kpna4, Shisal2b, Tef, 1700056E22Rik, Trbv12-1, Rgs3, Ctla2a, Larp4b, Tmem41b, Pbrm1, Dbil5, Amotl2, Bst2,
Lyrm2, Ushbp1, Ano1, Clec9a, Spi1, Mif4gd, Ptpa, Plcxd2, Esco2, Prrg1, Bbs12, Lpin2, Slc14a1, Septin6, Eef1a1, Atp6v1h, Cmya5, Pin1, Cnih1, Sir2l1, Sptan1, Acvr1, Cidea, Dnajc8, Cd164,
Il1r2, Chmp2a, 2510039O18Rik, Gins4, Dusp16, Tomm40l, Atic, Or8b55, Cdyl2, Rpl37, Pitpnc1, Ifi205, Ndufb5, Src, Nlrp1a, Syt17, Bard1, Irf9, Arl6, Prepl, Vamp8, Trbv17, Ninj1, H2-K1, Slit1,
Epop, Krtap4-26, Sufu, Smarcd3, Sh2d3c, Zfp944, Tes, Clic1, Mta2, Rabgap1, Slc26a6, Tmem126a, D2hgdh, Arhgef40, Zfp101, Rpl27a, Msantd2, Per2, Pzp2, P2ry10, Tenm2, Nfic, Rab20, Vta1, Rpl11,
Cela3b, Noc3l, Ndufv1, Vamp5, Zfyve1, Psmc5, Uchl3, Apoa2, Gamt, Mtpap, Nubp2, Gh, Ctdsp1, Aldh1a2, Rhoa, Ly6g, Uqcrc2, Zc3h18, Wnt9b, Edem1, Cenpn, Nfyb, Sbno2, Fbp2, Atp5mk,
Rab5c, Ak2, Itgb2, Rpp14, Rab11fip2, Tmem68, Trem3, Kcnab2, B9d2, Smim24, Or52w1, Rnase12, Mctp1, Alg3, Atg7, Trdv4, Arvcf, Nop2, Nmbr, Mrgpra6, Dennd6b, Arl10, Taf7, Bloc1s5, Csf3,
Septin2, Plec, Gpatch2, Tnfsf9, Ddx27, Tamm41, Rasgrp4, Tmcc3, Peli1, Fhad1, Trgj3, Son, Mrps18c, Golga2, Oplah, Pced1a, Cyb5r3, Mettl21a, Fut4, Dgkd, Dhrs1, Synj1, Mast1, Ccdc9, Pdzd9,
Rnps1, Rinl, Mad2l2, Shb, Aaas, Gcsam, Gprc5c, Slc10a4, Sipa1, Mtg2, Smim12, Ogdh, Lime1, Tgtp1, Ptgfr, Dhx9, Tubgcp2, Efna1, Ktn1, Klk8, Soat2, Rab30, Zfp607b, 4930564D02Rik, Ccin,
4930469K13Rik, Tnfsf8, Caln1, Foxa1, Brsk2, Hdgf, Or56a5, Cacnb3, Cdca3, Rapgef2, Pcdh1, Myl12b, Sh2b2, Fosl2, N4bp2l2, Cep63, Aasdh, Clip3, Mppe1, Trim27, Clns1a, Rab5a, Tacc1, Parvg, Tsr1,
Traj47, Ggnbp1, S100a9, Add1, Hnrnpab, Dnajc22, Serp1, Slc44a1, Csgalnact2, Fcer1a, Psme4, Rsf1, Ift27, Cul9, Puf60, Eef2, Prkn, Odf2, Oga, Syne3, Pfkfb4, Mefv, Snx15, Zfp426, Glrx,
Ano7, Zpbp, Clnk, AI987944, Ube2v1, Denr, Thbd, Egln3, Capzb, Mcl1, Birc3, Ldaf1, Mgat4a, Marf1, Sec61b, Zp1, Irf8, Tespa1, Mcf2l, Fam149b, Abhd16b, Rfc1, Stk11ip, Myh9, Mboat7,
Cbx8, Clpp, Zfp827, Atad2b, Edc3, Itga4, Tnfrsf9, Iffo1, Siglec5, Serbp1, Ap5z1, Cd81, Ogg1, Eaf1, Tpt1, Krtap5-4, Atl1, Setd5, Rnf216, Slc6a19, Naip2, Adat1, Foxh1, Mafg, Gtf2e2,
Erich6, Cyb5rl, Neurl2, Srsf11, Nlrc5, Bclaf3, AW146154, Fes, Cyp4f16, Skap2, Ly9, Cilp2, Atp2b2, Ifi202b, Prss42, Prickle1, Zfp672, G3bp2, Rufy4, Gm11168, Radil, Timm29, Lrrc57, Fxyd6, Trappc10,
Pcgf3, Nufip2, Aco2, Stag2, Nup155, Or8u8, Pld2, Vmn1r4, Ppp2r5a, Uap1l1, Nr1d2, B4galt6, Pnp, Gbp5, Eno1, AU041133, Slc37a3, Nrf1, Nifk, Tbcel, Rps6ka3, Mfng, Pkdcc, Slc46a3, Amz2,
Tmem217, St3gal5, Tprn, Ilrun, Hc, Cfap210, Itgal, Zfp959, Zdhhc18, Surf4, Galnt10, Ulbp1, Slc22a12, Frem1, Rnf149, Polr3gl, Nudt13, Irag2, Mmp27, Pih1d2, Cnot6l, Gorasp2, Lrrc51, Mab21l3, Dusp3,
Rsl24d1, Mpc2, Zfp943, Dazap2, Cfap74, Tnk2, Cd209e, Actr3, Nek6, Pgf, Ttll5, Sf3a3, Itgam, Ribc1, Gatad1, Acadl, Cdc50a, Zfp407, Hjurp, Akt2, Stxbp6, Hnrnpk, Ccdc85b, Glg1, Mrps25,
Zfp65, Zscan20, Sstr2, Smim22, Ercc5, Rnf222, Mpdu1, Kcnk12, Spop, Gtsf1, Osbpl5, Nat14, Abhd13, Nfu1, Apoe, Canx, Sfxn2, Ppfia4, Asxl1, Plxnc1, Ubp1, Smad7, Ccnc, Kcnh1, Armcx3,
Gm21981, Zfr, Zfp597, Cdk2, Aph1a, Pigh, Dnajc24, Fancc, Alms1, Dennd4a, Mrpl55, Eri1, Fam91a1, Inf2, Arhgef6, Sipa1l1, Setdb2, Btk, Snx2, Hprt1, Egf, Wnt2b, Zkscan1, Bcl2l14, Gng10,
Zfp639, Tmf1, Arhgef7, Gm5447, Shq1, Cacfd1, Kri1, Agbl5, Obi1, Gtf3c1, Csf2ra, Flt1, Gm43552, Ifi47, Rab40c, 2310061I04Rik, Lat2, Egln1, Sowahd, Tlr5, Ptms, Zfp623, Dmxl1, Pgp, Cd207,
Rapgef1, Gm9961, Mmp12, Acbd6, Ccdc50, Erlin2, Dio2, Eipr1, Lmbr1l, Zfp112, Rab1a, Spire2, Eed, Myl1, Zfp942, Zfp541, Slc15a3, Cast, Tor4a, H3c2, Cdh17, Fbxw2, Tnrc6b, Selenom, Chordc1,
Vhl, Lcorl, Rad9b, Acbd3, Npepps, 2700049A03Rik, Zswim4, Celf3, Cipc, Atp5f1d, Tcerg1, Hsd17b10, Gon7, Tubb2b, Rhobtb1, Ftl1, Rtl5, Xrn2, Apmap, Uqcc1, Fam114a2, Ccdc116, Bms1, Lrp10, Rnft2,
Lrch3, Sft2d2, Rhbdd2, Cd86, Cdipt, Ndufaf6, Nopchap1, Arhgef10, H3-3a, Cyb5r4, Hps3, Ccne2, Myo1g, Letm2, Ccdc71, Cd53, Cd244a, Slc50a1, Anapc4, Polr2m, Nup133, Med21, Eps8l2, Phf23, Trir,
Atp7b, Prkab2, H13, Ccdc174, Trim34a, Rps27, Rap1a, Mtg1, Mrpl40, Popdc2, Cfl1, Gm8369, Gnb5, Gcc2, Nudt6, Exoc2, Cdk5rap3, Tle3, Prim2, Plin1, Trav16d-dv11, Rnf135, Or5p51, St7l, C1ql4,
Nup37, Cnih4, Gm26620, Snx17, Ms4a6d, Cmas, Slc30a9, Misfa, Psmb5, Mlh3, Pus7l, Vps18, Jdp2, Slc11a1, Hk1, Tmem94, Uggt1, Zfp846, Nab2, Tac4, Hcls1, Scamp5, Catsper2, Cfap126, Zfp952,
Scrt2, Commd6, Rfc2, Gpr4, Zfp882, Cpeb3, Zfp809, Gfm2, Dusp5, Ankrd22, Tmem25, Lrg1, Itga6, Nabp1, Ppp2r1a, Shank3, Stc2, Vps13b, Cdk7, Mapk1, Mif, Fndc11, Lancl2, Ryr1, Mtus1,
Gng5, Fkbp4, Il10rb, Rph3a, Ripor1, Utp20, Decr1, Fndc7, Rcc2, Samsn1, Mgst1, Efl1, Shc1, Ttc7, Fam98c, Tatdn2, F8a, Txnl1, Cdk6, Kbtbd2, Trappc1, Fndc3a, Ppp5c, Rps6ka1, Armc1,
Rpain, Gnas, Crybg2, Tnfrsf22, Aplf, Ndfip1, Rpl39, Zc3h12a, Arfip2, Sppl2a, Dcun1d5, Psmg3, Rrm2b, Dolpp1, Uqcc6, Tsc22d1, Uxs1, Mbnl2, Osgin2, Dact3, Scgb3a1, Serinc5, Il6ra, Actn4, Slc43a1,
Nkiras2, Smad6, Slc25a39, Gatad2b, Cbs, AB124611, Sh3bp5, Or51a10, Cmtr2, Dcaf11, Ints4, Dffa, Xndc1, Srgap2, Usp10, Manbal, Gm37988, Grxcr1, Fnip1, Ppih, Clec4a3, Tfec, Rspry1, Rassf5, Dvl3,
Wdr36, Cpne6, Pon3, Atp10a, Slc30a3, Ubr2, Pheta2, Pik3r6, Ttll4, Slfn2, Cr1l, Atg9b, Gaa, Tspan8, Traj26, Osbpl7, Ttc17, Bola1, Fcgr4, Gpank1, Supt16, Casz1, Tufm, Cacna1c, Jmjd1c,
Sel1l, Zfp46, Dusp26, Arhgap15, Etf1, Ace, Faap100, Cd209a, Mpv17l, Nfam1, Rnf181, Ifnb1, Psme1, Abhd2, Rpl26, Tbc1d9b, Ptov1, Amn1, Ehf, Dpep2, Tmem97, Top1, Use1, Eps8, Zfp367,
Phip, Prg2, Igf2, Sft2d1, Slc12a3, Kcnq1, Pigyl, Psmb4, Acap3, Stt3b, Kdm4a, Rpl6, H2ac20, Rrp36, Trap1, Elmod2, Cd47, Stam2, Rwdd1, Gje1, Hccs, Smcr8, Zfyve19, Trmt44, Senp5,
Eif4a3, Bcap31, Hnrnpc, Pea15a, Eif4enif1, Srp14, Cit, Acap2, Rcl1, Pias2, Rad51, Fbxw4, Tmem170b, Lmo7, Riok3, Slc8b1, Mapkapk5, Tbc1d8b, Mrps6, Atp8b5, Frmd4b, Gemin8, Rpl18a, Tmem221, Tmem135,
Ubn2, Gtf2h3, Cercam, Dnajb5, Wdr46, Mmp9, Sectm1b, 2310033P09Rik, Cxcl2, Ccnl1, Lzts2, Comp, Rae1, Trav6-7-dv9, Nfe2l1, C1s1, Wls, Coq4, Tob1, Nrip1, Cldn1, Btbd2, Tanc2, Nr1h3, Timm17a,
Hpse, Nudc, Hexa, Nucb2, Cstf2, Itgb5, Hmox1, Clptm1l, Phlda3, Acer3, Lig4, Arpc5l, Pde7b, Hap1, Ccdc71l, Pld3, Rsrc2, Spz1, Ccar1, Fam76b, Enpep, Gnb2, Tmpo, Ffar4, Incenp,
Asphd1, Terb2, Mthfd2, Cd300lb, Pck2, Sh2d1b1, Wdr59, Cfap57, Derl2, Asns, Srp72, Ibtk, Cdc25a, Rabac1, Nol8, Tomm20, Btbd19, Hnrnpu, Tmem259, Lrrc61, Dgkq, Pfkfb2, Trp53bp1, Nol9, Nol6,
Parp8, Cebpg, Actn2, Cxcr6, Lrrc71, Ajm1, Ehd4, Mipol1, Tbl1xr1, Snai1, Ctc1, P4hb, Pinx1, Hspb6, Gpr55, Btg1, Chchd3, Ufsp2, Klc1, Atf6, Akap9, Akr7a5, Lrp12, Crebl2, F2r,
Btf3, Trav13n-4, Erlin1, 9830107B12Rik, Sidt1, Rfx1, Fastkd2, Psmd3, Ttf1, Cnrip1, Blzf1, Slc26a11, Ccnd1, Ttc32, Clcn1, Ncf1, 4833439L19Rik, Card10, Coq2, Arpc2, Prkx, Ank2, Slk, Gnat1, Grn,
Tspan17, Ppp1r12b, Xcr1, Msl1, Dohh, Sumf2, Nus1, Mtmr14, Naip6, Fam53a, Prex1, Kcnj15, Ntaq1, Klhl13, B430305J03Rik, Mef2c, Dtl, Ctrc, Sgms1, Tnfsf13, Akr1c12, Tfg, Npc2, Gps2, Zc4h2,
Tmigd1, Cep162, Kdm7a, Tal1, B430218F22Rik, Ankrd42, Slc25a13, Gad1, Kif20a, Klhdc10, Eaf2, Gls, Cyp21a1, Arhgap1, Ccdc92, Supt20, Prkcd, Pgm2, Arid4b, AU040320, Anapc15, Slc15a4, Cox7c, Zkscan3, B4galt1,
Cdk14, Med26, Ssu72, Gm11175, Zmpste24, Gm11042, Kansl2, Wdr24, Mybbp1a, Srsf7, Rgs18, Atp7a, Slc4a8, Ndufb9, Tg, Setd1b, Sorbs1, Skic3, Or5v1, Tmem59, Cherp, Kctd14, Fmo5, Epo, Zfp558,
Atad2, Lrch1, Ripor3, Vwf, Clybl, Paqr7, Rhpn1, Cept1, Xxylt1, Ncoa1, Nol4l, Pate4, Map4, Cplane2, Ltbr, Papolg, Tmem131, Pgam1, Rbm12b2, Hivep3, Tmc4, Cebpzos, Mdn1, Gm20708, Pick1,
Xpc, Ifitm3, Ap4m1, Rnf207, Ckap2l, Il21, Dctpp1, Cnnm1, Pkib, Gtf3c4, Gzmb, Dennd10, Snrpd2, Cndp2, Adcy10, Apob, Dab2, Zcchc17, Zfand2b, Nbeal2, Pacrg, Wdr19, Pex10, Ube2v2, Cnp,
C7, Cd1d1, Zfp512, Tmem63b, Rnf19b, Gclm, Spata3, Apbb3, Fam186a, Mccc1, Carf, Bace1, Trrap, Gm7008, Surf1, Med6, Btnl9, Maskbp3, Cops5, Trim12c, Serinc3, Ric8a, Tspan13, Hyal3, Pi4k2a,
Ndufa6, Sla2, Mob1a, Soat1, Ctdsp2, Armc6, Asnsd1, Msl3l2, Zfp839, Hsf2bp, Mrps14, Syne4, Rfx3, Czib, Chd9, Gphr, Ebf1, Fcrl6, Ghr, Gcc1, Mier3, Drc7, Dyrk1a, Chpf2, Loxl3,
Traf2, Arhgef37, Oard1, Hace1, Baz2b, Slc39a13, Wdr12, Ppp2r5d, Csnk1a1, Stag1, Klf9, Pxmp4, Csnk1d, Psma5, Ypel3, Or52b3, Ocel1, Slc25a53, Igfbp6, Flna, Kctd5, Cep44, Tle7, Zscan21, Slco4a1,
Dusp13, Bmp6, Phactr4, Supt5, Slc38a9, Cage1, Mindy3, Rogdi, Metap2, Extl3, Xpnpep2, Fzr1, Gnat2, Lins1, Klhl25, Adam15, H2-Ab1, Brox, Add3, Acss2, Rps15, Gm20422, Fam111a, Arpc1b, H2ac18,
Zfp821, Cep95, Ccdc28b, Slc75a1, Rgs14, Mib1, Optn, Commd5, Agap3, Rab11fip4, Ccni, C3, Phykpl, Dctn6, Pcnx4, Ppef1, Med27, Iah1, Whrn, Usp42, Mgarp, Gmeb1, Cfap58, Cysrt1, Fam169b,
Dr1, Acoxl, Zhx2, Usp54, Tiprl, Cdkl4, Ssrp1, Patl1, Grwd1, Vcan, Grcc10, Mgat4b, Yjefn3, Sprr1a, Rttn, Rgl3, Mpp4, Elmo2, Ky, Mrps35, Ndufa10, Ccn3, Zfp3, Szt2, Tlr6,
Ptbp1, C2cd3, L3mbtl3, Dnaaf19, Eno2, Dmtf1, Nostrin, Ypel2, Gm42715, Ctdnep1, Rnf20, Msh6, Rcan1, Septin1, Rasgrp2, Rpl23, Ifna14, Tgfbi, Siglec1, Arl2bp, Tmem144, Smim19, Fam219b, S100a8, Telo2,
C1qc, Mrpl17, Rsph3b, Fpr3, Gm28053, Synj2bp, Arhgef9, Entr1, Cbfb, Trappc2l, Usp24, Birc5, Tjap1, Gm11110, Fus, Adam33, Tbc1d8, L1cam, Trim40, Ciita, Lpcat3, Sin3b, Lsm2, Gna15, Tst,
Actr10, Polr2g, Cdkn2c, S100a6, Rbbp5, Ppm1j, Calcoco1, Gbp9, Fam204a, Derl1, Sec24c, Akip1, Timm10b, Rabep1, Pex11a, Cxcl15, Rasl10b, Stk38l, Tmub1, Smg9, Atp5pd, Ppm1a, Efr3a, Calm5, Setx,
Rptor, Tmem185b, Ppp1r13l, Gm10300, Mx1, Plvap, Il15, Rxra, Pgm3, Med4, Timeless, Hoxa7, Cd44, Txn1, Naa30, Ccdc43, Phb2, Adam17, Nme8, Mrpl51, Ttll9, Itgb3bp, Gm9945, Spp1, Dennd5a,
H2-Ob, Lin37, Gpi1, Prom1, Slc36a2, Tlr8, Lif, Lilra6, Cstf1, Plekha1, Asb10, Greb1, Parn, Mrpl32, Cdc26, Dhdh, Gdpd3, Kif16b, Prkch, Sestd1, Gmds, Eapp, Tyw1, Ell3, Ppid,
Dnajc7, Tsga13, Prpf31, Gpat3, Slc28a2b, Uchl4, Ogt, Hspa1a, Usp11, Snhg16, Lpar5, 4921517D22Rik, Yipf3, Ube2s, Gadl1, Dgkg, Anxa11, E2f5, Stat5a, Hemk1, Smc1a, Cmtr1, Hyi, Bcl2a1b, Jmjd6,
Foxred1, 1600014C23Rik, Cbr3, Cntd1, Traf1, Golim4, Uba6, S100a13, Ppp1r3e, Mrpl33, Aldh9a1, Plekhb2, Enc1, Yipf2, Crim1, Stn1, Nit2, H2-Q10, Trappc14, Trappc6a, Prpf38a, Ctnna3, Lrriq3, Ikzf5, Ccdc186,
Ly96, Nrep, Slc22a15, Lix1, Chchd2, Cyren, Cd300lf, Gmfg, Cdiptos, Gramd2a, Huwe1, Cd82, Ptgir, Entpd1, 4930558K02Rik, Rab43, Atp11b, Arrdc2, Rwdd2a, Zfp568, Stambp, Bckdhb, Litaf, Fbxl9, Psmb2,
Trappc12, Ear2, Pagr1b, St8sia4, Emc4, Nedd1, Arid3a, Sccpdh, Rbms3, Wee2, H2ac21, Rab39a, Cnpy3, Ncf2, Synpo, Nipsnap1, Emc10, Itsn1, Osbpl10, Btbd16, Chst3, Rhbdf1, Arsb, Nsdhl, Gdap1,
Rims3, Mob3b, Slc35d1, Sf3b4, Ccdc97, Capza1, Pusl1, Adam19, Ccr10, Zfp653, Mapk3, Mak, Ccr1, Slc33a2, Rtcb, Phospho2, Kat6a, Trim14, Tom1l2, H2ac13, Wnt7a, Snx10, Thg1l, Kit, Tagln2,
Hs2st1, Ajuba, Rsrp1, Klhdc8b, Micu1, Brcc3, Mtf2, Wdr70, Cadm1, Bbip1, Nup107
